FBN1 (Homo sapiens): relations recorded in curated interaction databases

FBN1 interacts with ADAMTSL5 (IntAct) [PMID 23010571]; ATXN7 (IntAct/BioGRID) [PMID 21078624]; CALR (HPRD) [PMID 10547375]; CUL3 (BioGRID) [PMID 35563538]; DCN (HPRD) [PMID 10793130]; DYRK1A (IntAct) [PMID 35914814]; EFEMP2 (IntAct) [PMID 19570982]; ELN (IntAct/BioGRID/HPRD) [PMID 10825173, 19570982]; FBLN2 (BIND/BioGRID/HPRD) [PMID 8702639]; FBLN5 (IntAct) [PMID 19570982]; FBN2 (IntAct/HPRD) [PMID 10359653, 25034023]; FBXO2 (BioGRID) [PMID 32984335, 33961781]; FN1 (IntAct) [PMID 25034023]; GET4 (IntAct/BioGRID) [PMID 32296183]; HGS (IntAct/BioGRID) [PMID 32296183]; HOXA1 (IntAct/BioGRID) [PMID 21653829]; HRG (BioGRID) [PMID 33961781]; HSPG2 (HPRD) [PMID 15657057]; LOX (IntAct) [PMID 19570982]; LTBP1 (IntAct/HPRD) [PMID 12429738]; LTBP4 (IntAct) [PMID 12429738]; MFAP2 (BioGRID/HPRD) [PMID 11481325]; MFAP4 (IntAct) [PMID 22355679]; MFAP5 (HPRD) [PMID 12122015]; MYOC (BioGRID/HPRD) [PMID 11923248].
FBN1 interacts with NTN5 (BioGRID) [PMID 33961781]; NUP43 (BioGRID) [PMID 26912792]; ODAPH (IntAct/BioGRID) [PMID 28514442, 33961781]; RANBP9 (BioGRID) [PMID 35833506]; RHOB (IntAct) [PMID 19637314]; RIGI (BioGRID) [PMID 32513696]; SGTB (IntAct/BioGRID) [PMID 32296183]; SLC39A7 (BioGRID) [PMID 33961781]; SP1 (IntAct/BioGRID) [PMID 35140242]; SPRY2 (IntAct/BioGRID) [PMID 21900206]; ST14 (BioGRID) [PMID 33961781]; TGOLN2 (BioGRID) [PMID 35696571]; TRIM37 (BioGRID) [PMID 32908313]; VCAN (BioGRID/HPRD) [PMID 11726670]; VIRMA (BioGRID) [PMID 29507755]; WDR76 (BioGRID) [PMID 31353912]; ZFP41 (IntAct/BioGRID) [PMID 26186194, 28514442, 33961781]; ZNF408 (IntAct/BioGRID) [PMID 28514442, 33961781].
FBN1 is in a complex with ELN (CORUM) [PMID 17255108]; FBLN2 (CORUM) [PMID 17255108]; FBLN5 (CORUM) [PMID 17255108].